microRNA set: postsynaptic density assembly
Species: Homo sapiens
Database: miEAA, miRPathDB GO Biological process mature

microRNAs (7):
- hsa-miR-141-3p
- hsa-miR-200a-3p
- hsa-miR-200c-3p
- hsa-miR-3201
- hsa-miR-429
- hsa-miR-4791
- hsa-miR-494-3p
